Disease: allergic disease
Species: Drosophila melanogaster
Database: Alliance of Genome Resources disease annotations
Description: An immune system disease that is an exaggerated immune response to allergens, such as insect venom, dust mites, pollen, pet dander, drugs or some foods.
Identifier: DOID:1205
Synonyms: allergic hypersensitivity disease; allergic reaction; allergic reactions; allergies; allergy; atopy
Parent terms: is a immune system disease
Child terms with annotated genes: drug allergy (14); extrinsic asthma (20); pleural tuberculosis (9); aspergillosis (21); hypersensitivity reaction type III disease (27); Delayed Hypersensitivity (29); Immediate Hypersensitivity (216); Environmental Illness (4)
Evidence codes: IEA electronic annotation

Associated genes (47):
- Acer (Angiotensin-converting enzyme-related): implicated via orthology, IEA based on ACE (Hsa)
- Akr1B (Aldo-keto reductase 1B): implicated via orthology, IEA based on Akr1b1 (Rno)
- Ance (Angiotensin converting enzyme): implicated via orthology, IEA based on ACE (Hsa)
- Ance-2 (Ance-2): implicated via orthology, IEA based on ACE (Hsa)
- Ance-3 (Ance-3): implicated via orthology, IEA based on ACE (Hsa)
- Ance-4 (Ance-4): implicated via orthology, IEA based on ACE (Hsa)
- Ance-5 (Ance-5): implicated via orthology, IEA based on ACE (Hsa)
- arg (arginase): implicated via orthology, IEA based on ARG1 (Hsa), ARG2 (Hsa)
- Btk (Bruton tyrosine kinase): implicated via orthology, IEA based on Btk (Rno)
- CCAP-R (Crustacean cardioactive peptide receptor): implicated via orthology, IEA based on NPSR1 (Hsa)
- CG18659 (uncharacterized protein): implicated via orthology, IEA based on DENND1B (Hsa)
- CG32354 (uncharacterized protein): implicated via orthology, IEA based on SPINK5 (Hsa)
- Cht10 (Chitinase 10): implicated via orthology, IEA based on CHIT1 (Hsa)
- Cht11 (Chitinase 11): implicated via orthology, IEA based on CHIT1 (Hsa)
- Cht7 (Chitinase 7): implicated via orthology, IEA based on CHIT1 (Hsa)
- Cht8 (Chitinase 8): implicated via orthology, IEA based on CHIT1 (Hsa)
- conu (conundrum): implicated via orthology, IEA based on ARHGAP28 (Hsa)
- CtsL2 (Cathepsin L2): implicated via orthology, IEA based on CTSS (Hsa)
- CtsL3 (Cathepsin L3): implicated via orthology, IEA based on CTSS (Hsa)
- Dhod (Dihydroorotate dehydrogenase): implicated via orthology, IEA based on Dhodh (Rno)
- Egfr (Epidermal growth factor receptor): implicated via orthology, IEA based on EGFR (Hsa)
- fw (furrowed): implicated via orthology, IEA based on SELP (Hsa)
- grn (grain): marker via orthology, IEA based on Gata3 (Rno)
- Hr3 (Hormone receptor 3): implicated via orthology, IEA based on RORA (Hsa)
- Klp64D (Kinesin-like protein at 64D): implicated via orthology, IEA based on KIF3A (Hsa)
- Lar (Leukocyte-antigen-related-like): implicated via orthology, IEA based on PTPRD (Hsa)
- nec (necrotic): implicated via orthology, IEA based on AGT (Hsa) | marker via orthology, IEA based on AGT (Hsa)
- Nos (Nitric oxide synthase): implicated via orthology, IEA based on NOS2 (Hsa)
- Octbeta2R (Octopamine beta2 receptor): implicated via orthology, IEA based on Adrb1 (Rno)
- Octbeta3R (Octopamine beta3 receptor): implicated via orthology, IEA based on Adrb1 (Rno)
- Spn27A (Serpin 27A): implicated via orthology, IEA based on AGT (Hsa) | marker via orthology, IEA based on AGT (Hsa)
- Spn28B (Serpin 28B): marker via orthology, IEA based on AGT (Hsa) | implicated via orthology, IEA based on AGT (Hsa)
- Spn28Da (Serpin 28Da): marker via orthology, IEA based on AGT (Hsa) | implicated via orthology, IEA based on AGT (Hsa)
- Spn28Db (Serpin 28Db): implicated via orthology, IEA based on AGT (Hsa) | marker via orthology, IEA based on AGT (Hsa)
- Spn28F (Serpin 28F): marker via orthology, IEA based on AGT (Hsa) | implicated via orthology, IEA based on AGT (Hsa)
- Spn31A (Serpin 31A): implicated via orthology, IEA based on AGT (Hsa) | marker via orthology, IEA based on AGT (Hsa)
- Spn38F (Serpin 38F): marker via orthology, IEA based on AGT (Hsa) | implicated via orthology, IEA based on AGT (Hsa)
- Spn42Dd (Serpin 42Dd): implicated via orthology, IEA based on AGT (Hsa) | marker via orthology, IEA based on AGT (Hsa)
- Spn43Aa (Serpin 43Aa): implicated via orthology, IEA based on AGT (Hsa) | marker via orthology, IEA based on AGT (Hsa)
- Spn47C (Serpin 47C): marker via orthology, IEA based on AGT (Hsa) | implicated via orthology, IEA based on AGT (Hsa)
- Spn53F (Serpin 53F): marker via orthology, IEA based on AGT (Hsa) | implicated via orthology, IEA based on AGT (Hsa)
- Spn55B (Serpin 55B): implicated via orthology, IEA based on AGT (Hsa) | marker via orthology, IEA based on AGT (Hsa)
- Spn88Ea (Serpin 88Ea): implicated via orthology, IEA based on AGT (Hsa) | marker via orthology, IEA based on AGT (Hsa)
- Spn88Eb (Serpin 88Eb): marker via orthology, IEA based on AGT (Hsa) | implicated via orthology, IEA based on AGT (Hsa)
- Tehao (tehao): implicated via orthology, IEA based on TLR4 (Hsa)
- Tl (Toll): implicated via orthology, IEA based on TLR4 (Hsa)
- Xpc (Xeroderma pigmentosum, complementation group C): implicated via orthology, IEA based on XPC (Hsa)

Further genes annotated to more specific terms (202):
bbg, Idgf5, Cyp12d1-p, GstT3, 5-HT2B, Idgf2, Jheh2, Fili, RunxB, sr, Cyp18a1, Idgf4, cnc, Adgf-A2, Cyp12a5, Mdr65, CG32808, TkR86C, nAChRbeta2, Balat, CG34355, Cyp12b2, Sema2a, Cirl, Acsl,
CG16727, by, run, CG17751, Dhc1, Toll-9, mys, Ac13E, CG16998, Elp1, CG17752, AdoR, CG5592, shn, Cht9, Idgf1, Adgf-D, CG7342, Hr96, GstT4, loh, GstO2, CG10211, Spn42Da, slx1,
CG14507, lectin-24A, WASp, Rho1, CG43336, Cmtr1, Cyp303a1, CatB, CG15356, Mdr49, Octbeta1R, Hml, dod, mAChR-A, lectin-21Cb, Spn43Ab, Tace, ex, CG14855, nan, se, Art4, Pxt, Cyp301a1, ema,
CG17134, Toll-4, GstO1, Pvr, pll, Parp1, CG42269, nAChRalpha4, Dh44-R1, ORMDL, Cht2, Jheh1, cact, Zir, Dpp10, Cyp12e1, CG13950, CG6508, CG14856, sl, Dop1R2, Sap-r, GstS1, Fdh, Idgf6,
cysu, Cht4, dnc, Zyx, GstO3, HDAC1, Cyp12d1-d, tkv, Dh44-R2, Pxd, CG7768, Rep, kl-3, Hmgcr, CG6231, H2.0, Adgf-A, Cyp12c1, TrpA1, RunxA, Idgf3, Meltrin, Stip1, Adgf-C, Pvf1,
for, CarT, CG14857, cd, ChAT, conv, Art1, csul, Ho, Orct, FoxP, Dif, SerT, nAChRalpha2, TkR99D, tfc, nAChRalpha3, CARPB, CG9799, Mdr50, CG10226, Sod2, Cat, Hdc, ltl,
mus312, Adgf-B, Stat92E, CG45002, CG10486, CG7084, wit, CG11843, nAChRalpha1, CG30414, CG10602, Src64B, Ercc1, alpha-Cat, lectin-46Cb, GstT2, Cht5, Spn75F, Spn28Dc, CG7497, CG8197, ChT, Cyp12a4, Hsc70-1, VAChT,
CG7560, Cyp305a1, shg, knk, Jheh3, Cyp1, Bace, Cyp304a1, Orct2, Pgcl, CG6126, CG8654, nAChRbeta1, PGAP3, CARPA, Art3, Adgf-E, Src42A, Cyp49a1, Muc12Ea, CG14866, Sur-8, Muc11A, Itpr, GstT1,
Cortactin, phtm
